Gene set: GOBP_NEURAL_CREST_FORMATION
Species: Homo sapiens
Database: MSigDB 2026.2.Hs, GO biological process
Description: neural crest formation
Exact source: GO:0014029

Members (15):
WNT8A TCOF1 CHRD POLR1B GSC KBTBD8 LRP6 PDCD6 KLHL12 FUZ EDNRA EDN1 NOLC1 SOX9 PEF1
